# ferric ammonium citrate

Organism: Homo sapiens
Source: Harmonizome dataset CTD Gene-Chemical Interactions
Set type: chemical
Association: gene-chemical associations by manual literature curation
Measurement: association by literature curation

Genes (22):
- ACO1 (aconitase 1)
- ACO2 (aconitase 2)
- ANXA3 (annexin A3)
- ARHGDIA (Rho GDP dissociation inhibitor alpha)
- CDKN1A (cyclin dependent kinase inhibitor 1A)
- ERP29 (endoplasmic reticulum protein 29)
- GAPDH (glyceraldehyde-3-phosphate dehydrogenase)
- GLO1 (glyoxalase I)
- HMOX1 (heme oxygenase 1)
- HSPA1A (heat shock protein family A (Hsp70) member 1A)
- HSPD1 (heat shock protein family D (Hsp60) member 1)
- IREB2 (iron responsive element binding protein 2)
- LCN2 (lipocalin 2)
- MRPS9 (mitochondrial ribosomal protein S9)
- P4HA1 (prolyl 4-hydroxylase subunit alpha 1)
- PDHB (pyruvate dehydrogenase E1 subunit beta)
- PGK1 (phosphoglycerate kinase 1)
- PPIA (peptidylprolyl isomerase A)
- RACK1 (receptor for activated C kinase 1)
- TF (transferrin)
- TPD52L1 (TPD52 like 1)
- VDAC2 (voltage dependent anion channel 2)

Link: http://ctdbase.org/detail.go?type=chem&acc=C013531
